# nucleolus

Organism: Xenopus laevis
Source: Gene Ontology annotations
Aspect: cellular component
Evidence codes: IDA direct assay; IEA electronic annotation; ISS sequence or structural similarity

A small, dense body one or more of which are present in the nucleus of eukaryotic cells. It is rich in RNA and protein, is not bounded by a limiting membrane, and is not seen during mitosis. Its prime function is the transcription of the nucleolar DNA into 45S ribosomal-precursor RNA, the processing of this RNA into 5.8S, 18S, and 28S components of ribosomal RNA, and the association of these components with 5S RNA and proteins synthesized outside the nucleolus. This association results in the formation of ribonucleoprotein precursors; these pass into the cytoplasm and mature into the 40S and 60S subunits of the ribosome.

Genes annotated directly (4):
- ddx21.L (DEAD-box helicase 21 L homeolog): located in, IDA PMID:12851405; IEA
- ddx21.S (DEAD-box helicase 21 S homeolog): located in, IDA PMID:12851405; IEA
- nudt16.L (nudix hydrolase 16 L homeolog): located in, IDA PMID:15053875; ISS; IEA
- pes1.S (pescadillo ribosomal biogenesis factor 1 S homeolog): located in, IEA; ISS

Genes annotated directly: located in, IEA (300):
abt1.L aen.L alkbh2.L aopep.L aptx.L arl4a.L arl4a.S arl6ip4.L bms1.L bop1.L bop1.S brix1.L brix1.S bud23.L c1d.L c1qbp.L c1qbp.S capn3.L daxx.L dcaf13.S ddx11.L ddx18.L ddx18.S ddx27.L ddx47.L
ddx49.L ddx49.S ddx5.L ddx5.S ddx52.L ddx52.S ddx54.L ddx54.S ddx56.L ddx56.S dedd.L dedd.S dedd2.L dedd2.S dgcr8.L dhx33.L dhx9.L dhx9.S dimt1.L dis3.L dnttip2.L drosha.L eif6.L eif6.S emg1.L
emg1.S eri1.L esf1.L exosc1.L exosc10.L exosc2.S exosc3.L exosc4.S exosc5.L exosc6.L exosc7.S exosc8.L exosc8.S exosc9.L fbl.L fcf1.L fcf1.S fen1.L fen1.S frg1.L ftsj3.L gar1.L gar1.S get3.L get3.S
gnl2.L gtpbp10.S gtpbp4.L h1-0.L habp4.L habp4.S hand1.L heatr1.S hus1.L imp3.L imp3.S imp4.S isg20l2.S kdm2b.L kdm5a.L khnyn.L khnyn.S krr1.S lin28a.L lin28a.S lin28b.L lin28b.S lyar.L mak16.L mak16.S
mars1.L mars1.S mcrs1.L mcrs1.S mdm2.L mdm2.S meaf6.L midn.L midn.S mphosph10.L mrto4.L mtrex.L mtrex.S mus81.L mybbp1a.L n4bp1.S nat10.L nek11.L nf1.L nf1.S ngdn.L nhp2.L nhp2.S nifk.S nip7.L
nle1.S noazfp.S noc3l.S noc4l.L noc4l.S nol10.L nol11.L nol12.S nol6.L nol8.L nol9.L nolc1.L nom1.L nono.L nop10.S nop14.L nop16.L nop16.S nop2.L nop53.L nop56.L nop58.L nop58.S npm1.L npm3.L
nsa2.L nsun2.S nsun5.L nucleolin.L nucleolin.S ola1.L ola1.S pa2g4.L pa2g4.S pak1ip1.S parp1.L parp2.L parp2.S pdcd11.L pes1.L phf2.S pin4.L plk2.L plk2.S plk3.L plk3.S polr1b.L polr1e.L polr1f.L polr1h.L
polr2i.L polr2i.S polr2k.S pop4.L pop5.L pop7.L pop7.S ppan.L ppan.S ppp1ca.L ppp1cc.L ppp1cc.S ppp1r26.L prkdc.L prkra.L prkrip1.L pum3.L pum3.S pwp1.S pwp2.S pym1.L rbbp6.L rbm19.L rbm28.L rbm34.L
rbm4b.L rcc2.L rcl1.L rcl1.S rdm1.L rexo4.L rexo4.S rgs2.L rgs2.S riox2.L rpf1.L rpf2.S rpl3.L rpl3.S rpl5.L rpl5.S rpp30.L rps10.L rps19bp1.L rps24.L rps27.S rps3.L rps3.S rps3a.L rps3a.S
rps6.S rps8.S rrp7a.S rrp8.L rrp8.S rrp9.S rsl1d1.L rsl1d1.S sap30.L sap30.S sbds.L sbds.S senp3.L senp3.S senp5.L senp5.S sin3a.L sin3a.S slx9.L smg6.L snu13.L snu13.S srp19.L srp19.S srp68.L
srp68.S ssrp1.S stk35.L surf6.L sycp2l.S taf1b.L tbl3.L tent4b.L tex10.S tgs1.L tgs1.S toe1.L toe1.S top2a.L top2b.L top2b.S trmt1l.S tsen34.L utp11.L utp14a.L utp15.L utp15.S utp18.L utp23.L utp25.L
utp25.S utp3.S utp6.L wdr12.S wdr18.L wdr18.S wdr3.S wdr43.L wdr43.S wdr46.L wdr46.S wdr74.L wdr75.L xrcc5.L zc3h12a.L zc3h12a.S zc3h12b.L zc3h12b.S zc3h12c.L zcchc17.L zcchc7.L zcchc7.S zmat3.L zmat3.S zpr1.L

Genes annotated directly: located in, ISS (5):
- pola1.S (polymerase (DNA directed), alpha 1, catalytic subunit S homeolog)
- ubtf.L (upstream binding transcription factor L homeolog)
- plk4.L (polo like kinase 4 L homeolog)
- ubtf.S (upstream binding transcription factor S homeolog)
- wrn.L (Werner syndrome, RecQ helicase-like L homeolog)

Genes annotated directly: located in, ISS; IEA (22):
- baz2a.L (bromodomain adjacent to zinc finger domain 2A L homeolog)
- dcaf13.L (DDB1 and CUL4 associated factor 13 L homeolog)
- ebna1bp2.L (EBNA1 binding protein 2 L homeolog)
- fbl.S (fibrillarin S homeolog)
- fmr1.L (fragile X messenger ribonucleoprotein 1 L homeolog)
- fmr1.S (fragile X messenger ribonucleoprotein 1 S homeolog)
- gnl3.L (guanine nucleotide binding protein-like 3 (nucleolar) L homeolog)
- jmjd6.L (jumonji domain containing 6 L homeolog)
- jmjd6.S (jumonji domain containing 6 S homeolog)
- llph.S (LLPH S homeolog)
- meaf6.S (MYST/Esa1-associated factor 6 S homeolog)
- n4bp1.L (nedd4 binding protein 1 L homeolog)
- nol11.S (nucleolar protein 11 S homeolog)
- npm1.S (nucleophosmin (nucleolar phosphoprotein B23, numatrin) S homeolog)
- pno1.L (partner of NOB1 homolog L homeolog)
- sap30l.L (SAP30-like L homeolog)
- sap30l.S (SAP30-like S homeolog)
- sdad1.S (SDA1 domain containing 1 S homeolog)
- spty2d1.S (SPT2 chromatin protein domain containing 1 S homeolog)
- traip.L (TRAF interacting protein L homeolog)
- tsr1.L (TSR1, ribosome maturation factor L homeolog)
- zcchc4.S (zinc finger CCHC-type containing 4 S homeolog)

Further genes annotated to more specific terms (6):
- polr1a.L (polymerase (RNA) I polypeptide A L homeolog)
- pop1.L (POP1 homolog, ribonuclease P/MRP subunit L homeolog)
- rpp38.S (ribonuclease P/MRP 38kDa subunit S homeolog)
- taf1a.L (TATA-box binding protein associated factor, RNA polymerase I, A L homeolog)
- wdr36.L (WD repeat domain 36 L homeolog)
- wdr36.S (WD repeat domain 36 S homeolog)

Identifier: GO:0005730
Parent terms: is a intracellular membraneless organelle; part of nuclear lumen
Child terms with annotated genes: RNA polymerase I transcription regulator complex (2); nucleolar ribonuclease P complex (4); RNA polymerase I complex (1); box H/ACA snoRNP complex (2); small-subunit processome (27); Mpp10 complex (2); PeBoW complex (3)
